Organism: Homo sapiens
Source: DisGeNET, all sources
Class: Disease or Syndrome

Score 0.3 or more (5):
CDKL5, FOXG1, NTNG1, STXBP1, GABBR2

Score 0.1 to 0.3 (1):
MECP2

Score below 0.1, mostly text-mined (5):
- CACNA1A (calcium voltage-gated channel subunit alpha1 A)
- GNAO1 (G protein subunit alpha o1)
- MEF2C (myocyte enhancer factor 2C)
- HOOK1 (hook microtubule tethering protein 1)
- NTNG2 (netrin G2)

Disease: Rett Syndrome, Atypical
UMLS: C2748910
